Organism: Caenorhabditis elegans
Source: Gene Ontology annotations
Aspect: cellular component
Evidence codes: IBA biological aspect of ancestor; IEA electronic annotation; ISS sequence or structural similarity

Genes annotated directly (4):
- daf-31 (N-alpha-acetyltransferase daf-31): part of, IEA; ISS; IBA
- F40F4.7 (N-terminal methionine N(alpha)-acetyltransferase NatE): part of, IBA
- F54E7.9 (N-terminal methionine N(alpha)-acetyltransferase NatE): part of, IBA
- hpo-29: part of, IBA

GO term: NatA complex
A conserved complex that catalyzes the transfer of an acetyl group to an N-terminal Ser, Ala, Gly, or Thr residue of a protein acceptor molecule. In Saccharomyces the complex includes Nat1p and Ard1p, and may contain additional proteins.
Identifier: GO:0031415
Synonyms: N-terminal acetyltransferase A complex
Parent terms: is a N-terminal protein acetyltransferase complex
